microRNA set: GUGGGAA
Species: Mus musculus
Database: miEAA, miRBase Seed family mature

microRNAs (1):
mmu-miR-7052-5p
